Organism: Danio rerio
Source: Alliance of Genome Resources disease annotations
Evidence codes: IEA electronic annotation

Associated genes (7):
- gsr (glutathione-disulfide reductase): marker via orthology, IEA based on GSR (Hsa)
- hbaa1 (hemoglobin, alpha adult 1): implicated via orthology, IEA based on HBA1 (Hsa), HBA2 (Hsa)
- hbae1.1 (hemoglobin, alpha embryonic 1.1): implicated via orthology, IEA based on HBA1 (Hsa)
- hbae4 (hemoglobin alpha embryonic-4): implicated via orthology, IEA based on HBA1 (Hsa), HBA2 (Hsa)
- hbba2 (hemoglobin, beta adult 2): implicated via orthology, IEA based on HBB (Hsa)
- hbaa2 (hemoglobin, alpha adult 2): implicated via orthology, IEA based on HBA2 (Hsa)
- hbba1.2 (hemoglobin, beta adult 1.2): implicated via orthology, IEA based on HBA2 (Hsa)

Disease: Heinz body anemia
A congenital nonspherocytic hemolytic anemia characterized by nonspherocytic hemolytic anemia of Dacie type I with Heinz bodies seen in erythrocytes after splenectomy that has material basis in heterozygous mutation in the HBA1, HBA2 or HBB genes on chromosome 11p15.4, 16p13.3, and 16p13.3, respectively.
Identifier: DOID:0111363
Synonyms: Heinz Body Anemias; Heinz Body Hemolytic Anemia
Parent terms: is a autosomal dominant disease; is a congenital nonspherocytic hemolytic anemia
